Organism: Mus musculus
Source: DIANA-TarBase v9

Targets supported by HITS-CLIP (2):
Card11, Setd5

microRNA: mmu-miR-7221-5p
